CAL-27
Homo sapiens, Harmonizome dataset Sanger Dependency Map Cancer Cell Line Proteomics

cell line derived from Oral Cavity Carcinoma Tumour (Cell Model Passports, SIDM00937)

Link: https://cellmodelpassports.sanger.ac.uk/passports/SIDM00937
Set type: cell line
Association: gene-cell line associations by differential expression of genes across cell lines
Measurement: protein expression by mass spectrometry

Higher abundance (97):
- ABCB8 (ATP binding cassette subfamily B member 8)
- APOL2 (apolipoprotein L2)
- ATP1A1 (ATPase Na+/K+ transporting subunit alpha 1)
- ATP1A3 (ATPase Na+/K+ transporting subunit alpha 3)
- ATP1B3 (ATPase Na+/K+ transporting subunit beta 3)
- BANF1 (barrier to autointegration nuclear assembly factor 1)
- BCAT1 (branched chain amino acid transaminase 1)
- CAT (catalase)
- CC2D1B (coiled-coil and C2 domain containing 1B)
- CCNB1 (cyclin B1)
- CD47 (CD47 molecule)
- CD79B (CD79b molecule)
- CISD1 (CDGSH iron sulfur domain 1)
- CLDN1 (claudin 1)
- COQ3 (coenzyme Q3, methyltransferase)
- DDR1 (discoidin domain receptor tyrosine kinase 1)
- DDX60 (DExD/H-box helicase 60)
- DHX37 (DEAH-box helicase 37)
- DTX3L (deltex E3 ubiquitin ligase 3L)
- EGFR (epidermal growth factor receptor)
- EIF2AK2 (eukaryotic translation initiation factor 2 alpha kinase 2)
- ERICH5 (glutamate rich 5)
- ERN2 (endoplasmic reticulum to nucleus signaling 2)
- EXOSC3 (exosome component 3)
- FAT2 (FAT atypical cadherin 2)
- FXYD3 (FXYD domain containing ion transport regulator 3)
- FYTTD1 (forty-two-three domain containing 1)
- GMPR (guanosine monophosphate reductase)
- HLA-B (major histocompatibility complex, class I, B)
- HSPA1L (heat shock protein family A (Hsp70) member 1 like)
- IFI35 (interferon induced protein 35)
- IFIT1 (interferon induced protein with tetratricopeptide repeats 1)
- IFIT3 (interferon induced protein with tetratricopeptide repeats 3)
- IFIT5 (interferon induced protein with tetratricopeptide repeats 5)
- INPP5F (inositol polyphosphate-5-phosphatase F)
- ISG15 (ISG15 ubiquitin like modifier)
- KRT14 (keratin 14)
- KRT15 (keratin 15)
- KRT16 (keratin 16)
- KRT17 (keratin 17)
- KRT5 (keratin 5)
- KRT77 (keratin 77)
- LMNB2 (lamin B2)
- MAN2A1 (mannosidase alpha class 2A member 1)
- MMS19 (MMS19 cytosolic iron-sulfur assembly component)
- MRPL11 (mitochondrial ribosomal protein L11)
- MRPL30 (mitochondrial ribosomal protein L30)
- MRPL32 (mitochondrial ribosomal protein L32)
- MRPL54 (mitochondrial ribosomal protein L54)
- MRPL57 (mitochondrial ribosomal protein L57)
- MRPS9 (mitochondrial ribosomal protein S9)
- MX1 (MX dynamin like GTPase 1)
- MX2 (MX dynamin like GTPase 2)
- MYO19 (myosin XIX)
- NCALD (neurocalcin delta)
- NDUFV2 (NADH:ubiquinone oxidoreductase core subunit V2)
- OAS3 (2'-5'-oligoadenylate synthetase 3)
- OGDH (oxoglutarate dehydrogenase)
- OGDHL (oxoglutarate dehydrogenase L)
- PLSCR1 (phospholipid scramblase 1)
- PML (PML nuclear body scaffold)
- PMPCB (peptidase, mitochondrial processing subunit beta)
- POLR2D (RNA polymerase II subunit D)
- PRR36 (proline rich 36)
- PTBP3 (polypyrimidine tract binding protein 3)
- PURB (purine rich element binding protein B)
- RAB1B (RAB1B, member RAS oncogene family)
- RAC1 (Rac family small GTPase 1)
- RNF40 (ring finger protein 40)
- RSRC2 (arginine and serine rich coiled-coil 2)
- SAA1 (serum amyloid A1)
- SACM1L (SAC1 like phosphatidylinositide phosphatase)
- SAMD9 (sterile alpha motif domain containing 9)
- SDHB (succinate dehydrogenase complex iron sulfur subunit B)
- SLC29A1 (solute carrier family 29 member 1 (Augustine blood group))
- SLC3A2 (solute carrier family 3 member 2)
- SLC7A1 (solute carrier family 7 member 1)
- SLC7A5 (solute carrier family 7 member 5)
- SOD2 (superoxide dismutase 2)
- SP100 (SP100 nuclear body protein)
- SP3 (Sp3 transcription factor)
- SRBD1 (S1 RNA binding domain 1)
- STAT1 (signal transducer and activator of transcription 1)
- STX17 (syntaxin 17)
- SYVN1 (synoviolin 1)
- TAP1 (transporter 1, ATP binding cassette subfamily B member)
- TAPBP (TAP binding protein)
- THEM4 (thioesterase superfamily member 4)
- TNFAIP2 (TNF alpha induced protein 2)
- TOMM22 (translocase of outer mitochondrial membrane 22)
- TXLNG (taxilin gamma)
- UBXN4 (UBX domain protein 4)
- USP24 (ubiquitin specific peptidase 24)
- VAPA (VAMP associated protein A)
- ZBTB7B (zinc finger and BTB domain containing 7B)
- ZFAND5 (zinc finger AN1-type containing 5)
- ZFPL1 (zinc finger protein like 1)

Lower abundance (98):
ACAP2, AGPAT1, AK6, ALOX5, ANKS1B, ATP2B3, ATRN, BABAM1, CAPNS2, CASP8, CBR4, CBX5, CDC45, CDK5R2, CDKN2AIP, CERS6, CHD8, CLASP2, CLIC3, CNOT3, COA4, COX14, CRLF3, CTSF, CTSS,
DDX20, DDX6, DHX30, DIMT1, DPH5, DPYD, EEFSEC, EIF2B2, ELOA, ENOPH1, GAK, GMEB1, GPS1, HABP4, HELLS, HS2ST1, HSPA13, JMJD6, KIF2A, LARP4B, LOC101926989, LOC442389, LYPLAL1, MBD1, MCAM,
MED25, MPLKIP, MSK32, MTRF1, NFIX, NSMCE1, NUF2, NUMBL, OXNAD1, OXSR1, POLA1, POLB, PRC1, PSEN1, PSMB5, RPIA, SACK1G, SAP30, SCAF8, SEPHS1, SETD3, SKIC3, SMAP2, SPC25, SPG7,
ST14, STRIP1, STX18, SUPT7L, TBC1D9B, TDRKH, TFAP2A, TIMCC, TLR3, TM7SF3, TMEM192, TNPO3, TRO, TRRAP, TTC4, TUBAL3, UACA, UBE2V2, USP11, VPS72, XXYLT1, ZBTB40, ZNF800
